Phenotype: Abnormal sella turcica morphology
Species: Homo sapiens
Database: Human Phenotype Ontology gene annotations
Description: Abnormality of the sella turcica, a saddle-shaped depression in the sphenoid bone at the base of the human skull.
Identifier: HP:0002679
Synonyms: Abnormality of the sella turcica; Anomaly of the sella turcica
Parent terms: is a Abnormal skull morphology
Child terms with annotated genes: Deformed sella turcica (20); Large sella turcica (14); Small sella turcica (4); Empty sella turcica (4)

Genes with this phenotype in their diseases (5):
- NKX2-1 (NK2 homeobox 1): Brain-lung-thyroid syndrome (ORPHA:209905, very rare)
- STUB1 (STIP1 homology and U-box containing protein 1): Autosomal recessive cerebellar ataxia due to STUB1 deficiency (ORPHA:412057, very rare)
- MAN2B1 (mannosidase alpha class 2B member 1): Alpha-mannosidosis, infantile form (ORPHA:309282, occasional)
- CDH11 (cadherin 11): Branchioskeletogenital syndrome (ORPHA:1299, very frequent)
- TBC1D32 (TBC1 domain family member 32): Alsahan-Harris syndrome (OMIM:621307, 3/7)

Further genes annotated to more specific terms (40):
TP53 SOST NAA10 PTCH1 DNA2 LHX4 SLC17A5 IDUA ABCC9 PCNT RMRP ADAMTSL2 USP8 TRIM37 POP1 GUSB BMP4 TSHB CDH23 SUFU FLNA USP48 VPS33A DYM NOTCH2
ALDH18A1 NR3C1 PTCH2 BRAF MTX2 GNPTAB ZSWIM6 GLB1 MAU2 PLOD3 MAF OBSL1 ZRSR2 ATRX AEBP1
